posterior uveitis
Mus musculus, Alliance of Genome Resources disease annotations

Inflammation of the choroid as well as the retina and vitreous body. Some form of visual disturbance is usually present. The most important characteristics of posterior uveitis are vitreous opacities, choroiditis, and chorioretinitis.

Identifier: DOID:12574
Parent terms: is a panuveitis
Child terms with annotated genes: choroiditis (23); White Dot Syndromes (17)
Evidence codes: IEA electronic annotation

Associated genes (5):
- Ccr5 (C-C motif chemokine receptor 5): implicated via orthology, IEA based on CCR5 (Hsa)
- Cfh (complement component factor h): implicated via orthology, IEA based on CFH (Hsa)
- Cfhr4 (complement factor H-related 4): implicated via orthology, IEA based on CFH (Hsa)
- Ccr2 (C-C motif chemokine receptor 2): implicated via orthology, IEA based on CCR2 (Hsa)
- Ccl5 (C-C motif chemokine ligand 5): marker via orthology, IEA based on Ccl5 (Rno)

Further genes annotated to more specific terms (21):
Cfb, Col2a1, H2-D1, H2-K1, H2-L, H2-M10.1, H2-M10.2, H2-M10.4, H2-M2, H2-M3, H2-Q1, H2-Q10, H2-Q2, H2-Q4, H2-Q6, H2-Q7, H2-Q8, H2-T23, Il10, Il2, Il6
